GO term: negative regulation of photoreceptor cell differentiation
Species: Homo sapiens
Database: Gene Ontology annotations
Description: Any process that stops, prevents, or reduces the frequency, rate or extent of photoreceptor cell differentiation. An example of this process is found in Drosophila melanogaster.
Identifier: GO:0046533
Synonyms: down regulation of photoreceptor cell differentiation; down regulation of photoreceptor differentiation; down-regulation of photoreceptor cell differentiation; down-regulation of photoreceptor differentiation; downregulation of photoreceptor cell differentiation; downregulation of photoreceptor differentiation
Parent terms: is a negative regulation of neuron differentiation; is a regulation of photoreceptor cell differentiation; is a negative regulation of multicellular organismal process
Regulates: negatively regulates photoreceptor cell differentiation
Aspect: biological process
Evidence codes: IEA electronic annotation; ISS sequence or structural similarity

Genes annotated directly (3):
- DLX2 (distal-less homeobox 2): involved in, ISS; IEA
- SOX9 (SRY-box transcription factor 9): involved in, ISS
- DLX1 (distal-less homeobox 1): involved in, ISS; IEA
